regulation of DNA repair
Escherichia coli K-12, Gene Ontology annotations

Any process that modulates the frequency, rate or extent of DNA repair.

Identifier: GO:0006282
Parent terms: is a regulation of DNA metabolic process; is a regulation of cellular response to stress
Regulates: regulates DNA repair
Child terms with annotated genes: negative regulation of DNA repair (1); regulation of double-strand break repair (1)
Aspect: biological process
Evidence codes: IEA electronic annotation

Genes annotated directly (1):
- recX (RecA inhibitor RecX): involved in, IEA

Further genes annotated to more specific terms (1):
- recD (exodeoxyribonuclease V subunit RecD)
